Organism: Mus musculus
Source: Mouse Genome Informatics, Mammalian Phenotype annotations of single-gene genotypes

Genes whose perturbation gives this phenotype (4):
- Mybphl (myosin binding protein H-like): Mybphl<tm1b(KOMP)Wtsi>/Mybphl<tm1b(KOMP)Wtsi>
- Morc2a (microrchidia 2A): Morc2a<em1(IMPC)Wtsi>/Morc2a<em1(IMPC)Wtsi>
- Pkd1 (polycystin 1, transient receptor potential channel interacting): Pkd1<tm1.1Fqi>/Pkd1<tm1.1Fqi> PMID:18003909
- Hes1 (hes family bHLH transcription factor 1): Hes1<tm1Fgu>/Hes1<tm1Fgu> PMID:19619492

Phenotype: abnormal common bile duct morphology
any structural anomaly of the part of the biliary tree formed by the union of the cystic duct and the common hepatic duct
Identifier: MP:0009495
Synonyms: abnormal choledoch duct; abnormal ductus choledochus
Parent terms: is a abnormal extrahepatic bile duct morphology
